Set: fev1
Species: Homo sapiens
Database: Harmonizome dataset GeneRIF Biological Term Annotations
Description: Measure of the maximum amount of air that can be expelled in a given number of seconds during a FORCED VITAL CAPACITY determination . It is usually given as FEV followed by a subscript indicating the number of seconds over which the measurement is made, although it is sometimes given as a percentage of forced vital capacity. (Experimental Factor Ontology, EFO_0004314)
Set type: biological term
Association: gene-biological term associations from literature-supported statements describing functions of genes
Measurement: association by literature curation

Genes (29):
- ABCC1 (ATP binding cassette subfamily C member 1 (ABCC1 blood group))
- ACE (angiotensin I converting enzyme)
- ADRB2 (adrenoceptor beta 2)
- CD55 (CD55 molecule (Cromer blood group))
- CFTR (CF transmembrane conductance regulator)
- CRHR1 (corticotropin releasing hormone receptor 1)
- DDR1 (discoidin domain receptor tyrosine kinase 1)
- DRD2 (dopamine receptor D2)
- GABPA (GA binding protein transcription factor subunit alpha)
- GSTM1 (glutathione S-transferase mu 1)
- GSTO2 (glutathione S-transferase omega 2)
- HHIP (hedgehog interacting protein)
- HMOX1 (heme oxygenase 1)
- IL23A (interleukin 23 subunit alpha)
- IL5 (interleukin 5)
- IL6 (interleukin 6)
- LTA4H (leukotriene A4 hydrolase)
- MAPK1 (mitogen-activated protein kinase 1)
- POSTN (periostin)
- SFTPD (surfactant protein D)
- SLC6A3 (solute carrier family 6 member 3)
- SMOC2 (SPARC related modular calcium binding 2)
- STAT3 (signal transducer and activator of transcription 3)
- TAP1 (transporter 1, ATP binding cassette subfamily B member)
- TAP2 (transporter 2, ATP binding cassette subfamily B member)
- TGFB1 (transforming growth factor beta 1)
- TIMP1 (TIMP metallopeptidase inhibitor 1)
- TNF (tumor necrosis factor)
- TNFAIP3 (TNF alpha induced protein 3)
